Phenotype: abnormal ethanol metabolism
Species: Mus musculus
Database: Mouse Genome Informatics, Mammalian Phenotype annotations of single-gene genotypes
Description: altered ability to metabolize the clear, colorless liquid that has formula C2H6O
Identifier: MP:0005443
Synonyms: abnormal alcohol metabolism
Parent terms: is a abnormal metabolism

Genes whose perturbation gives this phenotype (4):
- Adh1 (alcohol dehydrogenase 1 (class I)): Adh1<tm1Gdu>/Adh1<tm1Gdu> PMID:10358022; Adh1<tm1Gdu>/Adh1<tm1Gdu> PMID:36224745
- Adh7 (alcohol dehydrogenase 7 (class IV), mu or sigma polypeptide): Adh7<tm1Gdu>/Adh7<tm1Gdu> PMID:10358022
- Aldh2 (aldehyde dehydrogenase 2, mitochondrial): Aldh2<tm1Dmro>/Aldh2<+> PMID:25163478; Aldh2<tm1.1Mak>/Aldh2<+> PMID:26150517; Aldh2<tm1.1Mak>/Aldh2<tm1.1Mak> PMID:26150517
- Cyp2b10 (cytochrome P450, family 2, subfamily b, polypeptide 10): Cyp2b10<tm1a(KOMP)Wtsi>/Cyp2b10<tm1a(KOMP)Wtsi> PMID:36224745
